infertility
Xenopus laevis, Alliance of Genome Resources disease annotations

A reduced or absent capacity to reproduce.

Identifier: DOID:5223
Synonyms: male and female infertility; reproductive sterility; sterility; sub-fertility; subfertility
Parent terms: is a female reproductive system disease; is a male reproductive system disease
Child terms with annotated genes: male infertility (109)
Evidence codes: IEA electronic annotation

Associated genes (15):
- gstm1.S (glutathione S-transferase mu 1 S homeolog): implicated via orthology, IEA based on GSTM1 (Hsa)
- hsp90ab1.L (heat shock protein 90kDa alpha family class B member 1 L homeolog): implicated via orthology, IEA based on HSP90AB1 (Hsa)
- hsp90ab1.S (heat shock protein 90kDa alpha family class B member 1 S homeolog): implicated via orthology, IEA based on HSP90AB1 (Hsa)
- hspa5.L (heat shock protein family A (Hsp70) member 5 L homeolog): implicated via orthology, IEA based on HSPA5 (Hsa)
- hspa5.S (heat shock protein family A (Hsp70) member 5 S homeolog): implicated via orthology, IEA based on HSPA5 (Hsa)
- mei1.L (meiotic double-stranded break formation protein 1 L homeolog): implicated via orthology, IEA based on MEI1 (Hsa)
- mos.L (MOS proto-oncogene, serine/threonine kinase L homeolog): implicated via orthology, IEA based on MOS (Hsa)
- pabpc1l.L (poly(A) binding protein, cytoplasmic 1-like L homeolog): implicated via orthology, IEA based on PABPC1L (Hsa)
- pabpc1l.S (poly(A) binding protein, cytoplasmic 1-like S homeolog): implicated via orthology, IEA based on PABPC1L (Hsa)
- proc.L (protein C, inactivator of coagulation factors Va and VIIIa L homeolog): implicated via orthology, IEA based on PROC (Hsa)
- proc.S (protein C, inactivator of coagulation factors Va and VIIIa S homeolog): implicated via orthology, IEA based on PROC (Hsa)
- tuba1c.L (tubulin alpha 1c L homeolog): implicated via orthology, IEA based on TUBA1C (Hsa)
- tuba1c.S (tubulin alpha 1c S homeolog): implicated via orthology, IEA based on TUBA1C (Hsa)
- tuba1cl.2.L (tubulin alpha 1c like, gene 2 L homeolog): implicated via orthology, IEA based on TUBA1C (Hsa)
- tuba1cl.2.S (tubulin alpha 1c like, gene 2 S homeolog): implicated via orthology, IEA based on TUBA1C (Hsa)

Further genes annotated to more specific terms (108):
adgrg2.L, adgrg2.S, ak7.S, ak9.L, armc2.L, atg4d.L, atg4d.S, brdt.S, catip.L, ccdc146.L, ccdc34.S, ccdc62.L, cep112.L, cfap206.L, cfap43.L, cfap44.L, cfap45.L, cfap45.S, cfap47.L, cfap52.L, cfap52.S, cfap54.L, cfap57.L, cfap58.L, cfap61.L,
cfap65.L, cfap69.S, cfap70.L, cftr.L, cftr.S, cldn2.L, dnah1.L, dnah10.L, dnah12.L, dnah2.L, dnali1.S, drc1.L, dzip1.L, ercc1.L, fancm.L, fbxo43.L, fbxo43.S, fkbp6.L, fshb.L, fshb.S, gcna.L, hnrnpl.L, hnrnpl.S, ift74.L, ift74.S,
klhl10.L, lrrc23.S, m1ap.L, meiob.L, mns1.L, mns1.S, mov10l1.L, msh4.L, msh5.L, mthfr.L, mthfr.S, nanos1.L, nr5a1.L, nr5a1.S, pmfbp1.L, ppp2r3c.L, qrich2.L, qrich2.S, rbbp7.L, rbbp7.S, rnf114.L, rnf114.S, septin12.L, septin12.S, septin4.L,
six6os1.S, six6os1p.L, slc6a14.2.L, slc6a14.L, spag17.L, spata22.L, spef2.L, spink2.L, spink2.S, srsf6.L, srsf6.S, stag3.L, stk33.L, stk33.S, sycp2.L, sycp2.S, sycp3.L, taf4b.S, taf4bp.L, tdrd9.L, tdrd9.S, tekt3.L, tekt3.S, terb1.L, tex11.L,
tex15.L, tex15.S, tsga10.L, ttc21a.L, ttc29.L, ttc29.S, xrcc2.S, zswim7.L
